Organism: Danio rerio
Source: Alliance of Genome Resources disease annotations
Evidence codes: IEA electronic annotation

Associated genes (2):
- gak (cyclin G associated kinase): implicated via orthology, IEA based on aux (Dme)
- dnajc6 (DnaJ heat shock protein family (Hsp40) member C6): implicated via orthology, IEA based on DNAJC6 (Hsa), aux (Dme)

Disease: Parkinson's disease 19A
An early-onset Parkinson's diseas that has material basis in homozygous mutation in the DNAJC6 gene on chromosome 1p31.
Identifier: DOID:0060891
Synonyms: juvenile onset Parkinson's disease 19A; juvenile onset Parkinson disease 19A; PARK19A; Parkinson's disease 19, juvenile-onset; Parkinson disease 19, juvenile-onset
Parent terms: is a autosomal recessive disease; is a early-onset Parkinson's disease
